microRNA set: negative regulation of vascular associated smooth muscle cell differentiation involved in phenotypic switching (GO:1905931)
Species: Homo sapiens
Database: miEAA, GO Annotations indirect mature

microRNAs (65):
hsa-let-7c-5p, hsa-miR-100-5p, hsa-miR-126-3p, hsa-miR-1260b, hsa-miR-1264, hsa-miR-1279, hsa-miR-1343-3p, hsa-miR-140-5p, hsa-miR-148a-3p, hsa-miR-148b-3p, hsa-miR-149-5p, hsa-miR-152-3p, hsa-miR-155-5p, hsa-miR-17-5p, hsa-miR-182-5p, hsa-miR-185-5p, hsa-miR-18a-5p, hsa-miR-193b-3p, hsa-miR-19a-3p, hsa-miR-19b-3p, hsa-miR-200a-3p, hsa-miR-200b-3p, hsa-miR-20a-5p, hsa-miR-217-5p, hsa-miR-218-5p,
hsa-miR-26a-5p, hsa-miR-26b-5p, hsa-miR-29a-3p, hsa-miR-29b-3p, hsa-miR-301b-3p, hsa-miR-30a-5p, hsa-miR-30b-5p, hsa-miR-30c-5p, hsa-miR-329-3p, hsa-miR-342-3p, hsa-miR-362-3p, hsa-miR-377-3p, hsa-miR-3941, hsa-miR-4264, hsa-miR-429, hsa-miR-433-3p, hsa-miR-4480, hsa-miR-4662a-5p, hsa-miR-4768-5p, hsa-miR-4789-3p, hsa-miR-483-3p, hsa-miR-484, hsa-miR-5007-3p, hsa-miR-548q, hsa-miR-599,
hsa-miR-603, hsa-miR-622, hsa-miR-6782-5p, hsa-miR-6783-3p, hsa-miR-6817-3p, hsa-miR-6833-3p, hsa-miR-6845-3p, hsa-miR-6873-3p, hsa-miR-6881-3p, hsa-miR-6895-3p, hsa-miR-7110-3p, hsa-miR-8485, hsa-miR-877-3p, hsa-miR-92a-3p, hsa-miR-942-5p
